Organism: Mus musculus
Source: Mouse Genome Informatics, Mammalian Phenotype annotations of single-gene genotypes

Genes whose perturbation gives this phenotype (43):
- Slc17a7 (solute carrier family 17 (sodium-dependent inorganic phosphate cotransporter), member 7): Slc17a7<tm1Edw>/Slc17a7<tm1Edw> PMID:15118123
- Fgfr2 (fibroblast growth factor receptor 2): Fgfr2<tm2.1Lni>/Fgfr2<tm2.1Lni> PMID:17418794
- Dnajc6 (DnaJ heat shock protein family (Hsp40) member C6): Dnajc6<tm1Legr>/Dnajc6<tm1Legr> PMID:20160091
- Syde1 (synapse defective 1, Rho GTPase, homolog 1 (C. elegans)): Syde1<tm1a(EUCOMM)Hmgu>/Syde1<tm1a(EUCOMM)Hmgu> PMID:23791195
- Cacng2 (calcium channel, voltage-dependent, gamma subunit 2): Cacng2<stg>/Cacng2<stg> PMID:17070505
- Eps15l1 (EGFR pathway substrate 15-like 1): Eps15l1<tm1.1Noff>/Eps15l1<tm1.1Noff> PMID:30692166
- Mecp2 (methyl CpG binding protein 2): Mecp2<tm1.1Bird>/Y PMID:17920015
- Tnr (tenascin R): Tnr<tm1Msch>/Tnr<tm1Msch> PMID:12532406
- Stx1b (syntaxin 1B): Stx1b<tm1Tmis>/Stx1b<tm1Tmis> PMID:24587181
- Bsn (bassoon): Bsn<tm1Gund>/Bsn<tm1Gund> PMID:15829963
- Pfn2 (profilin 2): Pfn2<tm1Wit>/Pfn2<tm1Wit> PMID:17541406
- Dnm1 (dynamin 1): Dnm1<tm1Pdc>/Dnm1<tm1Pdc> PMID:17463283
- Clta (clathrin light chain A): Clta<tm1.2Fmb>/Clta<tm1.2Fmb> PMID:32907943
- Cltb (clathrin light chain B): Cltb<tm1(KOMP)Vlcg>/Cltb<tm1(KOMP)Vlcg> PMID:32907943
- Fgf22 (fibroblast growth factor 22): Fgf22<tm1Dgen>/Fgf22<tm1Dgen> PMID:20505669
- Cttnbp2 (cortactin binding protein 2): Cttnbp2<em1Yph>/Cttnbp2<em1Yph> PMID:32492416
- Kif1a (kinesin family member 1A): Kif1a<tm1Noh>/Kif1a<tm1Noh> PMID:9548721
- Nbea (neurobeachin): Nbea<Gt(RRK418)Byg>/Nbea<Gt(RRK418)Byg> PMID:19723784
- Kif1b (kinesin family member 1B): Kif1b<tm1Noh>/Kif1b<tm1Noh> PMID:11389829
- Nedd4 (neural precursor cell expressed, developmentally down-regulated 4): Nedd4<tm2Bros>/Nedd4<tm2Bros> PMID:20159449
- Stmn2 (stathmin-like 2): Stmn2<em1Jmi>/Stmn2<em1Jmi> PMID:35767949
- C3 (complement component 3): C3<tm1Crr>/C3<tm1Crr> PMID:26400934
- Fmr1 (fragile X messenger ribonucleoprotein 1): Fmr1<tm1.1Ics>/Fmr1<tm1.1Ics> PMID:33692361
- Camk2a (calcium/calmodulin-dependent protein kinase II alpha): Camk2a<tm3Sva>/Camk2a<tm3Sva> PMID:17660813
- Madd (MAP-kinase activating death domain): Madd<tm1Ytk>/Madd<tm1Ytk> PMID:11359932
- Unc13a (unc-13 homolog A): Unc13a<tm1Bros>/Unc13a<tm1Bros> PMID:10440375; Unc13a<tm2Bros>/Unc13a<tm2Bros> PMID:11792326
- Syn2 (synapsin II): Syn2<tm1Pggd>/Syn2<tm1Pggd> PMID:24009558
- Map6 (microtubule-associated protein 6): Map6<tm1Job>/Map6<tm1Job> PMID:12231625
- Pclo (piccolo (presynaptic cytomatrix protein)): Pclo<tm3.2Sud>/Pclo<tm3.2Sud> PMID:20332206
- Elovl4 (ELOVL fatty acid elongase 4): Elovl4<tm1Wked>/Elovl4<tm1Wked> PMID:29168048
- Igsf21 (immunoglobulin superfamily, member 21): Igsf21<tm2a(EUCOMM)Hmgu>/Igsf21<tm2a(EUCOMM)Hmgu> PMID:28864826
- Snap91 (synaptosomal-associated protein 91): Snap91<tm1.1Tmar>/Snap91<tm1.1Tmar> PMID:26412491
- Gdi1 (GDP dissociation inhibitor 1): Gdi1<tm1Toni>/Y PMID:18829665
- Pacsin1 (protein kinase C and casein kinase substrate in neurons 1): Pacsin1<tm1.1Bqu>/Pacsin1<tm1.1Bqu> PMID:21926968
- Cdh2 (cadherin 2): Cdh2<em1Obir>/Cdh2<em1Obir> PMID:34702855
- Ap1s2 (adaptor-related protein complex 1, sigma 2 subunit): Ap1s2<tm1Pschu>/Ap1s2<tm1Pschu> PMID:20203623
- Fgf7 (fibroblast growth factor 7): Fgf7<tm1Efu>/Fgf7<tm1Efu> PMID:20505669
- Ston2 (stonin 2): Ston2<tm1Vha>/Ston2<tm1Vha> PMID:23345427
- Cbln1os (cerebellin 1 precursor protein opposite strand): Cbln1os<em1Xis>/Cbln1os<em1Xis> PMID:33762741
- Slc17a6 (solute carrier family 17 (sodium-dependent inorganic phosphate cotransporter), member 6): Slc17a6<tm1.1Kldr>/Slc17a6<tm1.1Kldr> PMID:17122055
- Stx1a (syntaxin 1A (brain)): Stx1a<tm1Migar>/Stx1a<+> PMID:24136198
- Erc2 (ELKS/RAB6-interacting/CAST family member 2): Erc2<tm1.1Sud>/Erc2<tm1.1Sud> PMID:19874790
- Pcdh17 (protocadherin 17): Pcdh17<tm1.1Sia>/Pcdh17<tm1.1Sia> PMID:23684785

Phenotype: abnormal synaptic vesicle number
anomaly in the number of the small, membrane bound sacs that contain various neurotransmitter molecules that are concentrated at pre-synaptic membranes and release the neurotransmitters by fusion of these vesicles with the presynaptic membrane, followed by exocytosis of their contents
Identifier: MP:0004792
Parent terms: is a abnormal synaptic vesicle morphology
